Organism: Homo sapiens
Source: Gene Ontology annotations
Aspect: molecular function
Evidence codes: IBA biological aspect of ancestor; IDA direct assay; IEA electronic annotation; TAS traceable author statement

Genes annotated directly (4):
- PGLYRP1 (peptidoglycan recognition protein 1): enables, IEA; IBA
- PGLYRP2 (peptidoglycan recognition protein 2): enables, IDA PMID:14506276; TAS PMID:7663175; IEA; IBA
- PGLYRP3 (peptidoglycan recognition protein 3): enables, IEA; IBA
- PGLYRP4 (peptidoglycan recognition protein 4): enables, IEA; IBA

GO term: N-acetylmuramoyl-L-alanine amidase activity
Catalysis of the hydrolysis of the link between N-acetylmuramoyl residues and L-amino acid residues in certain bacterial cell-wall glycopeptides.
Identifier: GO:0008745
Parent terms: is a hydrolase activity, acting on carbon-nitrogen (but not peptide) bonds, in linear amides; is a peptidoglycan muralytic activity
